Organism: Mus musculus
Source: miEAA, GO Annotations indirect mature

microRNAs (8):
- mmu-miR-1896
- mmu-miR-301b-3p
- mmu-miR-3064-5p
- mmu-miR-3085-3p
- mmu-miR-3087-3p
- mmu-miR-3113-5p
- mmu-miR-324-3p
- mmu-miR-3470b

microRNA set: iron-sulfur cluster assembly complex (GO:1990229)
